PMC1501125__F1
Homo sapiens, Harmonizome dataset PFOCR Pathway Figure Associations 2023

WNT Pathway in Colorectal Carcinomas Stratified by Microsatellite Instability (Pathway Figure Optical Character Recognition, )

Study: PMC1501125
Link: https://pfocr.wikipathways.org/figures/PMC1501125__F1.html
Set type: pathway

Genes (7):
APC, CCN6, CDH1, GSK3B, PTEN, TCF4, TP53
